endothall
Homo sapiens, DSigDB

Evidence: PubChem bioassay activity

Targets (3):
- AR (androgen receptor): Ratio Potency (uM) 41.7146 uM; Potency 55.6274 uM
- AHR (aryl hydrocarbon receptor): AhR Potency (uM) 61.8773 uM
- NFE2L2 (NFE2 like bZIP transcription factor 2): Potency 27.306 uM
